Gene list: occipital lobe
Species: Homo sapiens
Database: Harmonizome dataset GAD Gene-Disease Associations
Description: This lobe is located at the back of the head and is involved in vision and reading. (BRENDA Tissue and Enzyme Source Ontology, BTO_0000293)
Set type: disease
Association: gene-disease associations curated from genetic association studies
Measurement: genetic association by data aggregation from genome-wide association and other genetic association studies

Genes (9):
- ESRRG (estrogen related receptor gamma)
- INO80 (INO80 complex ATPase subunit)
- KCND2 (potassium voltage-gated channel subfamily D member 2)
- LILRA2 (leukocyte immunoglobulin like receptor A2)
- MAPRE2 (microtubule associated protein RP/EB family member 2)
- RLF (RLF zinc finger)
- RUNX2 (RUNX family transcription factor 2)
- SGCZ (sarcoglycan zeta)
- SUPT3H (SPT3 homolog, SAGA and STAGA complex component)
